Gene list: PMC5294251-oncsis201688x21.xlsx-Eto-Par up-SYMBOL
Species: Homo sapiens
Database: Enrichr library Rummagene signatures
Study: PMC5294251
Set type: gene sets mined from supplementary tables of open-access papers
Resource: https://rummagene.com/

Labelled up (333):
STK38L, ID1, PI4KA, CHST3, BHLHE41, GRHPR, NOL6, SEMA6A, IFI27L1, HMGCS1, GNB1L, MOK, SLC27A3, SPACA3, CCDC81, YDJC, TOX2, C2CD5, GNG2, ETNK1, ACAT2, PRXL2B, RESF1, RNF125, GAS7,
NME4, RHBDF1, SYAP1, CNDP1, NDE1, ACER3, TRMT2A, USP48, SMARCB1, YJU2, UQCR10, ARMCX5, MAPK8IP3, RAB7B, AMPH, USP41P, NME3, HAGHL, NLGN4Y, CLIP2, IPO8, EGFL8, SRRD, HDHD5, PDLIM4,
ITFG2, FZD4, AEBP2, CHFR, PDZD4, ITGAX, JMJD8, TRIB2, DDX11L8, ERBB3, STMN3, DGCR2, RCC2, FANCG, GABRG3, ST8SIA1, FOSB, PES1, DDTL, AMN1, BTBD6, THAP7, EFEMP1, SLC39A11, FYN,
CTPS2, MT2A, PUSL1, ERGIC2, KIAA0930, FAAP20, COL9A3, TNFAIP6, RANBP1, PPP2R2B, PLEKHA5, GUCD1, P2RX6, ZNF704, ZMAT5, PPFIBP1, TPST2, ITM2A, GSTT2B, CBX1, NRM, ITGA4, DCTN3, ERC1, PAFAH1B3,
OTOF, ARHGAP24, IRX2, LYST, CAPRIN2, PTGFRN, CTSK, KIAA1549L, P2RX7, DOCK10, ADGRA2, SLC35F1, ATP9A, AUNIP, DNAAF3, EXTL1, DDX12P, WNK1, CTSH, MTOR, PLXDC2, PAQR4, PRUNE2, MTMR3, ZNFX1,
CHEK2, CITED1, METTL9, TBXAS1, VANGL2, KLHL22, PGBD5, H2BC13, PCOLCE, USP18, TXNIP, TOP3B, NPAS1, PCBP4, AK5, TM7SF3, RECQL, ID2, IFI27, WDR72, TPSAB1, GGPS1, QPRT, CAMK2N1, CTDNEP1,
ANKS1B, ZNF365, DIDO1, KRAS, PKNOX2, EGLN1, KANK1, URB2, FHDC1, RUSC2, NCALD, SPECC1L, EWSR1, IFI27L2, ATP6V1E1, OSBP2, SPARC, UBE2L3, CALHM2, SNRPD3, BID, ASPNAT, RNF185, ABCB10, TIMP3,
ABLIM3, UTY, MT1X, HCFC1R1, GPSM3, KRABD3, DYRK2, MRPS35, PPM1F, HRK, VCP, DLX1, BICD1, UCN2, FXYD5, CAPN5, DDX11, ITPR2, TNK2, SOX8, CABIN1, CMTM8, RANBP2, RGS17, FABP7,
CPEB2, MELK, KIF1B, CAMKK1, G2E3, MTFP1, NLGN4X, SERPINH1, TMEM145, CDC45, MGST2, KCNAB1, PRDM9, DMAC1, COMT, BIN3, TBX19, CEP104, ASIC1, FBXO44, LYPD1, ACOT7, HPS4, COA6, SPRTN,
NFIB, AR, TEAD2, THOC6, PCDH7, LZTR1, ZDHHC8, PRSS23, TMEM169, ZNF280B, TMOD2, TMEM18, INTS13, RERE, SELENOM, FAM89A, AFAP1L1, ARHGDIA, ENTREP1, MBOAT2, SYT11, MED15, DPP7, MAOB, CCDC91,
DDT, TEDC2, TPSB2, TBCE, CCNF, INKA1, CXXC5, UBE2L5, CSPG4, B3GAT1, ESS2, PRDM7, TDRD3, HIC2, CRKL, CMKLR2, NAV1, PLAT, GNPAT, SF3A1, NUP133, CLDND2, TOMM20, DGCR6L, MRAP2,
SEMA3B, CLCN6, TUBB2A, MGST1, HAUS2, EFR3B, ZBTB40, GSTT2, KLF11, GABBR2, RAB36, SHTN1, PTGR2, MAPK1, PLTP, ADAM23, FBLN5, MZF1, NFX1, IRF2BP2, ARHGAP19, DGCR6, TXNRD2, HSPA12A, ARV1,
MCRIP1, TFIP11, LIME1, GOLT1B, DENND5B, DUSP4, ETFRF1, CMAS, RNF144A, AP1B1, EGR3, FGF13, KIF24, IL4R, SEPTIN3, BCAS3, SMAD6, PHLPP1, PDK3, SYBU, ARMCX1, SHC4, PITPNB, SINHCAF, FGFR3,
HNRNPU, TPM2, WRAP53, ALDH3B2, UFD1, RTN4R, KLHL42, CROCC
